Gene set: cellular response to metal ion (GO:0071248)
Species: Caenorhabditis elegans
Database: WormEnrichr library GO Biological Process GeneRIF Predicted zscore
Set type: genes predicted for the term from their co-expression with genes already linked to it

Genes (200):
abts-3, acr-12, acr-2, acr-6, acy-2, aexr-3, amt-3, apt-9, arcp-1, arrd-6, B0222.1, bug-1, C03H5.6, C17H11.1, C34B4.3, cab-1, cah-2, cal-4, capa-1, cdka-1, cest-19, cha-1, cho-1, ckr-2, clh-2,
cls-3, cpna-5, daf-37, daf-5, dct-15, del-1, dgk-3, dgk-5, DH11.5, dmsr-8, dop-2, dop-5, drn-1, droe-4, egl-21, egl-47, exp-2, F02C12.2, F10E7.9, F20A1.4, F20D6.8, F28E10.1, F44G4.7, F54C9.7, F54G2.1,
F57C7.4, flp-1, flp-15, flp-19, flp-9, frm-8, frpr-2, frpr-9, gar-2, gbb-2, gcy-18, glb-24, glb-25, glc-3, glr-1, glr-5, gpr-158, ida-1, ilcr-1, irk-1, jip-1, jnk-1, K02F2.5, K04E7.1, K09E4.4,
kcnl-1, kcnl-3, kcnl-4, klp-13, kvs-1, kvs-2, kvs-3, lgc-38, lgc-39, lgc-4, lgc-56, lgc-57, lgc-58, lge-1, lim-4, lron-5, lron-6, madd-4, marc-5, mcp-1, mec-10, mec-17, mec-18, mec-4, mec-7,
mfsd-6, mgl-3, mps-1, mtd-1, nca-2, ncx-4, nhr-158, nlp-13, nlp-14, nlp-17, nlp-18, nlp-21, nlp-99, nlr-1, nmr-2, npr-16, npr-18, npr-2, npr-27, npr-29, npr-43, npr-7, nrsn-1, nrx-1, nssp-58,
nssp-61, nsy-1, oig-5, olrn-1, pag-3, pde-4, pdf-1, pgal-1, pghm-1, pll-1, prhg-1, ptp-3, qui-1, R02D5.6, R05G9.5, R11D1.7, R13H7.2, rbf-1, rga-6, sbt-1, scd-2, seb-3, ser-2, ser-3, shw-1,
sipa-1, snet-1, snn-1, snt-4, sphr-1, sprr-1, sra-12, sre-23, srh-268, sri-2, srsy-2, srw-10, srw-71, ssr-2, sta-1, str-38, sul-2, syd-1, T09B9.3, T13A10.2, T27A10.2, T28D6.5, tbc-18, tbc-8, tent-5,
tmem-132, trk-1, twk-17, tyra-3, unc-10, unc-103, unc-104, unc-18, unc-2, unc-25, unc-46, unc-73, unc-77, unc-79, unc-80, VM106R.1, W05F2.7, xbx-9, Y106G6G.2, ZC443.4, ZC581.9, zig-5, ZK1307.7, ZK54.3, ZK673.11
